Gene list: connexin complex
Species: Homo sapiens
Database: Harmonizome dataset GO Cellular Component Annotations 2025
Link: http://amigo.geneontology.org/amigo/term/GO:0005922
Set type: cellular component
Association: gene-cellular component associations from curated gene annotations
Measurement: association by literature curation

Genes (20):
- GJB2 (gap junction protein beta 2)
- GJA8 (gap junction protein alpha 8)
- GJB7 (gap junction protein beta 7)
- GJB3 (gap junction protein beta 3)
- GJD3 (gap junction protein delta 3)
- GJB6 (gap junction protein beta 6)
- GJD2 (gap junction protein delta 2)
- GJB1 (gap junction protein beta 1)
- GJA9 (gap junction protein alpha 9)
- GJA10 (gap junction protein alpha 10)
- GJE1 (gap junction protein epsilon 1)
- GJC3 (gap junction protein gamma 3)
- GJD4 (gap junction protein delta 4)
- GJA5 (gap junction protein alpha 5)
- GJA1 (gap junction protein alpha 1)
- GJB5 (gap junction protein beta 5)
- GJC2 (gap junction protein gamma 2)
- GJA3 (gap junction protein alpha 3)
- GJB4 (gap junction protein beta 4)
- GJA4 (gap junction protein alpha 4)
